GO term: cellular response to salt stress
Species: Canis lupus familiaris
Database: Gene Ontology annotations
Description: Any process that results in a change in state or activity of a cell (in terms of movement, secretion, enzyme production, gene expression, etc.) as a result of a stimulus indicating an increase or decrease in the concentration of salt (particularly but not exclusively sodium and chloride ions) in the environment.
Identifier: GO:0071472
Synonyms: cellular response to ionic osmotic stress; cellular salinity response
Parent terms: is a response to salt stress; is a cellular response to osmotic stress
Child terms with annotated genes: cellular hypotonic salinity response (1)
Aspect: biological process
Evidence codes: IEA electronic annotation; ISS sequence or structural similarity

Genes annotated directly (2):
- ZFP36L1 (ZFP36 ring finger protein like 1): involved in, IEA
- AQP1 (aquaporin 1): involved in, ISS; IEA

Further genes annotated to more specific terms (1):
- TRPV4 (transient receptor potential cation channel subfamily V member 4)
